Organism: Candida tropicalis MYA-3404
Source: Gene Ontology annotations
Aspect: cellular component
Evidence codes: IEA electronic annotation

Genes annotated directly (1):
- CTRG_05471 (uncharacterized protein): part of, IEA

GO term: EMC complex
A transmembrane protein complex located in the endoplasmic reticulum (ER) involved in the insertion of newly synthesized proteins in the membrane of the ER. In S. cerevisiae, it has six members: EMC1, EMC2, AIM27, EMC4, KRE27, and EMC6.
Identifier: GO:0072546
Parent terms: is a membrane protein complex; is a endoplasmic reticulum protein-containing complex; part of endoplasmic reticulum membrane
